pheochromocytoma/paraganglioma syndrome 1
Homo sapiens, Rat Genome Database disease ontology annotations

A paraganglioma characterized by the development of neuroendocrine tumors, usually in adulthood that has material_basis_in heterozygous mutation in the SDHD gene.

Identifier: DOID:0061216
Synonyms: familial paragangliomas, 1; Paragangliomas 1; Paragangliomas, Familial Nonchromaffin, 1; PGL1; PPGL1
Parent terms: is a Hereditary Paraganglioma-Pheochromocytoma Syndromes
Child terms with annotated genes: Paragangliomas with Sensorineural Hearing Loss (1)
Evidence codes: IAGP association of genotype and phenotype

Genes annotated directly (3):
- CARTPT (CART prepropeptide): IAGP from ClinVar PMID:25741868
- SDHA (succinate dehydrogenase complex flavoprotein subunit A): IAGP from ClinVar PMID:25720320
- SDHD (succinate dehydrogenase complex subunit D): IAGP from ClinVar; IAGP from OMIM; IAGP from ClinVar PMID:10657297; 18 more

Genes annotated directly: IAGP from ClinVar (55):
- MALT1 (MALT1 paracaspase)
- PSME4 (proteasome activator subunit 4)
- PCYOX1 (prenylcysteine oxidase 1)
- CDK5RAP3 (CDK5 regulatory subunit associated protein 3)
- STK40 (serine/threonine kinase 40)
- TRIM31 (tripartite motif containing 31)
- FEM1B (fem-1 homolog B)
- RIOX2 (ribosomal oxygenase 2)
- ENOX2 (ecto-NOX disulfide-thiol exchanger 2)
- CDC27 (cell division cycle 27)
- CDK5RAP2 (CDK5 regulatory subunit associated protein 2)
- PTPRD (protein tyrosine phosphatase receptor type D)
- ZNF37A (zinc finger protein 37A)
- HES1 (hes family bHLH transcription factor 1)
- PTK6 (protein tyrosine kinase 6)
- LIPJ (lipase family member J)
- AFG3L2 (AFG3 like matrix AAA peptidase subunit 2)
- ALS2 (alsin Rho guanine nucleotide exchange factor ALS2)
- VSIG4 (V-set and immunoglobulin domain containing 4)
- VEZT (vezatin, adherens junctions transmembrane protein)
- RSRC2 (arginine and serine rich coiled-coil 2)
- PEX3 (peroxisomal biogenesis factor 3)
- XPOT (exportin for tRNA)
- CSTF1 (cleavage stimulation factor subunit 1)
- SAMD15 (sterile alpha motif domain containing 15)
- USP9X (ubiquitin specific peptidase 9 X-linked)
- PIP4K2B (phosphatidylinositol-5-phosphate 4-kinase type 2 beta)
- SIRT6 (sirtuin 6)
- TMEM208 (transmembrane protein 208)
- EIF3E (eukaryotic translation initiation factor 3 subunit E)
- CCDC30 (coiled-coil domain containing 30)
- NSMCE4A (NSE4A component of SMC5/6 complex)
- MIER2 (MIER family member 2)
- B9D1 (B9 domain containing 1)
- PRKAR1A (protein kinase cAMP-dependent type I regulatory subunit alpha)
- GMPR (guanosine monophosphate reductase)
- COX15 (cytochrome c oxidase assembly factor COX15)
- CSDE1 (cold shock domain containing E1)
- MTM1 (myotubularin 1)
- TSGA13 (testis specific 13)
- COA8 (cytochrome c oxidase assembly factor 8)
- PIK3C2A (phosphatidylinositol-4-phosphate 3-kinase catalytic subunit type 2 alpha)
- APEH (acylaminoacyl-peptide hydrolase)
- DDX19A (DEAD-box helicase 19A)
- RIOK1 (RIO kinase 1)
- TFR2 (transferrin receptor 2)
- TSGA10 (testis specific 10)
- HSP90AA1 (heat shock protein 90 alpha family class A member 1)
- CACNA1D (calcium voltage-gated channel subunit alpha1 D)
- IDE (insulin degrading enzyme)
- POU2F1 (POU class 2 homeobox 1)
- TP53BP1 (tumor protein p53 binding protein 1)
- RARS2 (arginyl-tRNA synthetase 2, mitochondrial)
- PHC3 (polyhomeotic homolog 3)
- GANAB (glucosidase II alpha subunit)
